# T cell apoptotic process (GO:0070231)

Organism: Homo sapiens
Source: miEAA, GO Annotations indirect mature

microRNAs (107):
- hsa-let-7e-5p
- hsa-miR-10a-5p
- hsa-miR-125a-3p
- hsa-miR-130b-5p
- hsa-miR-149-5p
- hsa-miR-1827
- hsa-miR-1910-3p
- hsa-miR-21-3p
- hsa-miR-21-5p
- hsa-miR-25-3p
- hsa-miR-26b-5p
- hsa-miR-30a-5p
- hsa-miR-30b-5p
- hsa-miR-30c-5p
- hsa-miR-30d-5p
- hsa-miR-30e-5p
- hsa-miR-3122
- hsa-miR-3127-3p
- hsa-miR-3130-3p
- hsa-miR-3136-3p
- hsa-miR-3148
- hsa-miR-3194-3p
- hsa-miR-32-5p
- hsa-miR-329-3p
- hsa-miR-34a-5p
- hsa-miR-362-3p
- hsa-miR-363-3p
- hsa-miR-367-3p
- hsa-miR-3675-5p
- hsa-miR-3688-3p
- hsa-miR-3692-5p
- hsa-miR-3913-5p
- hsa-miR-3934-5p
- hsa-miR-3941
- hsa-miR-3942-3p
- hsa-miR-4257
- hsa-miR-4316
- hsa-miR-4325
- hsa-miR-4450
- hsa-miR-4489
- hsa-miR-450a-1-3p
- hsa-miR-450b-3p
- hsa-miR-4519
- hsa-miR-454-5p
- hsa-miR-4640-5p
- hsa-miR-4713-3p
- hsa-miR-4717-5p
- hsa-miR-4722-5p
- hsa-miR-4726-5p
- hsa-miR-4731-5p
- hsa-miR-4753-3p
- hsa-miR-4772-5p
- hsa-miR-4773
- hsa-miR-4786-3p
- hsa-miR-4793-3p
- hsa-miR-485-3p
- hsa-miR-5008-5p
- hsa-miR-5089-5p
- hsa-miR-511-3p
- hsa-miR-5193
- hsa-miR-5195-5p
- hsa-miR-539-3p
- hsa-miR-548e-5p
- hsa-miR-5589-5p
- hsa-miR-589-3p
- hsa-miR-603
- hsa-miR-6071
- hsa-miR-6085
- hsa-miR-6089
- hsa-miR-6124
- hsa-miR-6165
- hsa-miR-638
- hsa-miR-6508-3p
- hsa-miR-6511a-5p
- hsa-miR-6513-5p
- hsa-miR-660-3p
- hsa-miR-6728-3p
- hsa-miR-6728-5p
- hsa-miR-6749-3p
- hsa-miR-6756-3p
- hsa-miR-6760-5p
- hsa-miR-6791-3p
- hsa-miR-6798-5p
- hsa-miR-6809-5p
- hsa-miR-6813-5p
- hsa-miR-6829-3p
- hsa-miR-6830-3p
- hsa-miR-6843-3p
- hsa-miR-6847-5p
- hsa-miR-6848-3p
- hsa-miR-6857-5p
- hsa-miR-6883-3p
- hsa-miR-6890-5p
- hsa-miR-7109-3p
- hsa-miR-7151-5p
- hsa-miR-7155-3p
- hsa-miR-764
- hsa-miR-769-3p
- hsa-miR-7703
- hsa-miR-7843-3p
- hsa-miR-7849-3p
- hsa-miR-8485
- hsa-miR-887-5p
- hsa-miR-92a-3p
- hsa-miR-92b-3p
- hsa-miR-93-3p
- hsa-miR-942-3p
